# negative regulation of cytokine production involved in immune response

Organism: Bos taurus
Source: Gene Ontology annotations
Aspect: biological process
Evidence codes: IEA electronic annotation; ISS sequence or structural similarity

Any process that stops, prevents, or reduces the frequency, rate, or extent of cytokine production contributing to an immune response.

Genes annotated directly (3):
- APOA1 (apolipoprotein A1): involved in, IEA
- APOA2 (apolipoprotein A2): involved in, IEA
- IL10 (interleukin 10): involved in, IEA; ISS

Further genes annotated to more specific terms (7):
FOXP3, SMAD7, BCL6, IRAK3, TGFB2, TBX21, TGFB1

Identifier: GO:0002719
Synonyms: down-regulation of cytokine production during immune response
Parent terms: is a negative regulation of cytokine production; is a negative regulation of production of molecular mediator of immune response; is a regulation of cytokine production involved in immune response
Regulates: negatively regulates cytokine production involved in immune response
Child terms with annotated genes: negative regulation of T cell cytokine production (3); negative regulation of macrophage cytokine production (3); negative regulation of mast cell cytokine production (1)
